# TBX21 (T-box transcription factor 21)

Organism: Homo sapiens
Source: ChEA3 tissue library, retina
Content: genes co-expressed with the factor in samples of this tissue

Co-expressed genes (300):
DAB1, NUDT10, TCP11X1, MRPL42P2, GPR139, CTC-459F4.6, RP11-722G7.1, ZNF74, SLC6A19, ITIH4, FOLH1, RP11-211N8.6, RP11-667M19.5, RP11-167N4.5, OR7E47P, ZFP82, SLC7A9, RP11-566K19.5, ASGR2, TRIM26BP, RAD52, CDHR2, RP11-108B14.4, VN2R17P, SSX4,
SSX4B, OR5AK4P, FAM27D1, KNCN, RP4-816N1.8, TRPV5, PARP11, SOFU1, SLC35F3, MTND4LP22, RP1-92C4.1, RP11-386M24.1, RP11-419C5.2, C19orf84, RP3-388N15.2, NPIPB6, RP11-345E19.2, SNAI1P1, RP11-397G17.1, RNGTTP1, CTD-2561J22.1, PTGES3P4, CYP2C18, AKAP17BP, CTD-2319I12.9,
LY6G6C, ZNF17, GJA10, POLR3GP2, BNIP3P41, DNAJA1P6, PIK3R6, ZNRF1, SATL1, GRIP2, TEX56P, CMB9-14B22.1, OR2L3, RP11-613F22.7, CTD-2049O17.1, TAAR2, AP000593.6, ANO3, PHACTR2P1, ASTL, S100Z, MTND3P5, SPACA5, HDGFL1, CHRNA9,
CHRND, TSKS, BAK1P1, DPH3P2, HSPE1P14, TRIM64, OR2S1P, RP11-191A15.4, RP11-224O19.5, AKR1C6P, RP11-459O16.7, VN1R7P, RP3-455H14.1, MAPRE1P3, SP7, KCNH8, RP5-964H19.4, TRAV15, RP11-557C9.3, MTCYBP8, PRKACG, RP11-405F3.2, ELK1P1, CTD-2282P23.1, DEFB112,
SS18L2P2, CSTP2, RP11-568J23.7, RP11-758I14.2, OR4R2P, RP11-178C3.7, OR11H2, RPSAP62, OR2Q1P, HAUS4P1, TRBV9, MTND1P33, LINC03052, RP11-95P2.4, RP11-149F8.4, RAB9BP1, SRRM1P2, GPM6BP3, CYP2A7P1, FKBP4P8, IGHD3-16, IGKJ3, RP11-192C21.3, OR4K5, RP11-152F13.10,
RP11-486M3.2, MYO5BP1, VN1R66P, RP11-395A23.1, HMGB3P5, IGHV1OR15-9, RP11-132M7.2, OR10H1, IGHV3-63, OR7E5P, CTC-457E21.5, SLC20A1P1, OR51A2, RP11-750I4.2, KRTAP4-5, RP11-483E23.7, RP11-341A22.1, AC106883.1, AP000351.13, IGLV10-67, RP11-294L11.1, RP11-483E23.9, RP11-1036E20.7, ADAM6, FKBP4P2,
IGLL4P, POM121L8P, AL662852.1, AL929561.1, BX248413.1, CR388407.1, CR547123.1, CR933783.1, MTND3P17, ERVW-2, AC007969.4, CTD-2117L12.3, OR5D14, KRT25, TPSD1, IGKV1D-33, UBE2V1P11, SYF2P1, OR10X1, CCNB1IP1P3, MTND6P12, TXNP7, RP11-388E23.4, AWAT1, SNRPGP6,
ADAM20P3, TAAR9, REXO1L8P, IGKV1OR2-2, OR8H2, RP11-169K19.1, OR5F2P, AC016561.1, OR4C15, GAPDHP53, RP11-72M10.2, GS1-600G8.4, RP11-298E10.1, AP000361.2, RP5-964H19.2, OR4A46P, BNIP3P32, ARL2BPP7, SLC9A3P2, RP3-455E7.1, RPEP2, OR10J1, CTD-2314B22.2, MTCO2P20, API5P2,
OR5G1P, OR5BN2P, RP11-471G13.2, RP11-472E5.3, RP11-560A7.1, RP11-101K23.1, RP11-340M11.1, OR10H5, FRG2IP, RP11-10L12.1, BNIP3P35, SNRPGP11, SDHCP1, IGLV2-33, RP11-216M21.4, SOHLH1, B3GNT2P1, AC013269.5, CEACAM21, RP11-56P9.4, RAB9B, RP11-212J19.1, MIPEPP2, TTC24, OR4F5,
RP11-417L14.1, RP11-576N17.4, GPR68, RP11-393B14.2, RP3-359N14.1, MARK2P11, RP4-633H17.2, RP1-215K18.4, RP11-32B5.2, OR7E46P, RP11-558F24.2, RP11-104C4.2, OR5H8, FABP12P1, NPM1P11, RP11-259P15.1, RP4-742C19.12, MRPL50P2, RP11-453N3.7, RP5-937E21.1, RP3-428A13.1, HNRNPA1P71, TRMT112P1, MRPS15P1, RP11-697E23.1,
AC008850.3, GAPDHP27, HMGB3P17, CXCL13, RP1-43O17.1, OR10D3, HSD3BP1, HNRNPA1P65, OR7E105P, Z95114.7, FAM166AP3, OR8U1, RPSAP34, RP11-435I3.1, REG3G, RP11-314A15.2, RP11-955H22.2, RP13-210D15.8, GATA1, KLF3P2, RP13-644M16.3, OR10P1, PCMTD1P1, IGKV1D-32, NTF6A,
OR4X1, RP11-293B7.1, PDE4DIPP1, RP11-490D19.8, MTND4P31, ADGRE3, OR13F1, AC092159.1, AC016629.7, EEF1GP6, ABCD1P3, FSHB, RP1-102E24.6, VN1R4, RPL31P33, OR4A41P, ARL2BPP6, CTD-2353N24.1, SOST, CTB-152G17.4, RP11-548K12.12, GOLGA6L17P, HMGB3P27, USP24P1, MAGEB18
